Organism: Mus musculus
Source: miEAA, miRWalk GO mature

microRNAs (3):
mmu-miR-142a-3p, mmu-miR-7b-5p, mmu-miR-223-3p

microRNA set: GO0045630 positive regulation of t helper 2 cell differentiation
